microRNA: cfa-miR-19b
Species: Canis lupus familiaris
Database: miRDB v6.0
Method: targets predicted by MirTarget, scored from 50 to 100; a score above 80 is most likely real

Predicted targets, score 80 to 90 (135):
- PIGK (phosphatidylinositol glycan anchor biosynthesis class K)
- TIA1 (TIA1 cytotoxic granule associated RNA binding protein)
- LOC119863934 (protocadherin alpha-12-like)
- FOXP1 (forkhead box P1)
- RIN2 (Ras and Rab interactor 2)
- CSPP1 (centrosome and spindle pole associated protein 1)
- USP33 (ubiquitin specific peptidase 33)
- RBM46 (RNA binding motif protein 46)
- PPTC7 (protein phosphatase targeting COQ7)
- GPATCH2 (G-patch domain containing 2)
- ALG2 (ALG2 alpha-1,3/1,6-mannosyltransferase)
- MBD6 (methyl-CpG binding domain protein 6)
- HSPBAP1 (HSPB1 associated protein 1)
- FCRLA (Fc receptor like A)
- NUP107 (nucleoporin 107)
- GRIN2A (glutamate ionotropic receptor NMDA type subunit 2A)
- GJA1 (gap junction protein alpha 1)
- BACE1 (beta-secretase 1)
- RICTOR (RPTOR independent companion of MTOR complex 2)
- RAP2C (RAP2C, member of RAS oncogene family)
- UBE2A (ubiquitin conjugating enzyme E2 A)
- HBP1 (HMG-box transcription factor 1)
- SPIRE1 (spire type actin nucleation factor 1)
- DMXL2 (Dmx like 2)
- ZNF367 (zinc finger protein 367)
- MPPED2 (metallophosphoesterase domain containing 2)
- GSC (goosecoid homeobox)
- STK26 (serine/threonine kinase 26)
- CNOT6L (CCR4-NOT transcription complex subunit 6 like)
- LOC487476 (rho GTPase-activating protein 11A)
- NAPB (NSF attachment protein beta)
- DIPK1A (divergent protein kinase domain 1A)
- ZMYND12 (zinc finger MYND-type containing 12)
- TMEM106B (transmembrane protein 106B)
- PAK6 (p21 (RAC1) activated kinase 6)
- NPAS2 (neuronal PAS domain protein 2)
- GJA10 (gap junction protein alpha 10)
- CREBRF (CREB3 regulatory factor)
- TPCN1 (two pore segment channel 1)
- ARMC8 (armadillo repeat containing 8)
- SRSF6 (serine and arginine rich splicing factor 6)
- ROGDI (rogdi atypical leucine zipper)
- UBL3 (ubiquitin like 3)
- ATXN1L (ataxin 1 like)
- ZNF445 (zinc finger protein 445)
- ANGPTL1 (angiopoietin like 1)
- DENND6A (DENN domain containing 6A)
- USP32 (ubiquitin specific peptidase 32)
- TRAK2 (trafficking kinesin protein 2)
- TM6SF1 (transmembrane 6 superfamily member 1)
- ZNHIT6 (zinc finger HIT-type containing 6)
- LOC119863909 (protocadherin alpha 13)
- AMMECR1L (AMMECR1 like)
- SUZ12 (SUZ12 polycomb repressive complex 2 subunit)
- LOC100685822 (SCAN domain-containing protein 1-like)
- NDFIP2 (Nedd4 family interacting protein 2)
- CHP1 (calcineurin like EF-hand protein 1)
- ZBTB39 (zinc finger and BTB domain containing 39)
- F3 (coagulation factor III, tissue factor)
- HNRNPUL2 (heterogeneous nuclear ribonucleoprotein U like 2)
- MED26 (mediator complex subunit 26)
- ADPRHL1 (ADP-ribosylhydrolase like 1)
- ACSL4 (acyl-CoA synthetase long chain family member 4)
- KBTBD8 (kelch repeat and BTB domain containing 8)
- ABCA1 (ATP binding cassette subfamily A member 1)
- TMEM52B (transmembrane protein 52B)
- USP12 (ubiquitin specific peptidase 12)
- LOC111089960 (protocadherin alpha-7)
- TTC9 (tetratricopeptide repeat domain 9)
- ELL2 (elongation factor for RNA polymerase II 2)
- BTF3L4 (basic transcription factor 3 like 4)
- PNRC1 (proline rich nuclear receptor coactivator 1)
- PIK3CA (phosphatidylinositol-4,5-bisphosphate 3-kinase catalytic subunit alpha)
- ATOH7 (atonal bHLH transcription factor 7)
- MAPK8 (mitogen-activated protein kinase 8)
- ZNF827 (zinc finger protein 827)
- ARRDC3 (arrestin domain containing 3)
- ARFGEF1 (ADP ribosylation factor guanine nucleotide exchange factor 1)
- HCFC2 (host cell factor C2)
- RHEBL1 (RHEB like 1)
- HIPK3 (homeodomain interacting protein kinase 3)
- TNKS (tankyrase)
- CNOT7 (CCR4-NOT transcription complex subunit 7)
- GRPR (gastrin releasing peptide receptor)
- TENT5A (terminal nucleotidyltransferase 5A)
- FAM76B (family with sequence similarity 76 member B)
- MAPK6 (mitogen-activated protein kinase 6)
- RALGPS1 (Ral GEF with PH domain and SH3 binding motif 1)
- OTUD7B (OTU deubiquitinase 7B)
- ZFAND5 (zinc finger AN1-type containing 5)
- ZNF831 (zinc finger protein 831)
- SLC26A7 (solute carrier family 26 member 7)
- ARFGEF3 (ARFGEF family member 3)
- LOC478801 (pyruvate dehydrogenase (acetyl-transferring) kinase isozyme 1, mitochondrial-like)
- ST8SIA4 (ST8 alpha-N-acetyl-neuraminide alpha-2,8-sialyltransferase 4)
- RNF14 (ring finger protein 14)
- SAMD4A (sterile alpha motif domain containing 4A)
- ANXA7 (annexin A7)
- UBE2D2 (ubiquitin conjugating enzyme E2 D2)
- BNIP2 (BCL2 interacting protein 2)
- VPS39 (VPS39 subunit of HOPS complex)
- PDE4A (phosphodiesterase 4A)
- VPS4B (vacuolar protein sorting 4 homolog B)
- CD36 (CD36 molecule)
- ASAP2 (ArfGAP with SH3 domain, ankyrin repeat and PH domain 2)
- NDRG4 (NDRG family member 4)
- CLDND1 (claudin domain containing 1)
- CCND2 (cyclin D2)
- KIAA1191 (KIAA1191)
- KCNS2 (potassium voltage-gated channel modifier subfamily S member 2)
- EMX2 (empty spiracles homeobox 2)
- SDC1 (syndecan 1)
- SBF2 (SET binding factor 2)
- SYT11 (synaptotagmin 11)
- FLNC (filamin C)
- RBMS1 (RNA binding motif single stranded interacting protein 1)
- ITGAM (integrin subunit alpha M)
- ZBTB18 (zinc finger and BTB domain containing 18)
- HSD11B1L (hydroxysteroid 11-beta dehydrogenase 1 like)
- WNK1 (WNK lysine deficient protein kinase 1)
- ADAMTS20 (ADAM metallopeptidase with thrombospondin type 1 motif 20)
- DCUN1D5 (defective in cullin neddylation 1 domain containing 5)
- CHL1 (cell adhesion molecule L1 like)
- MBNL2 (muscleblind like splicing regulator 2)
- CDS1 (CDP-diacylglycerol synthase 1)
- INO80D (INO80 complex subunit D)
- ARPP19 (cAMP regulated phosphoprotein 19)
- SYN1 (synapsin I)
- IGF2R (insulin like growth factor 2 receptor)
- ANKIB1 (ankyrin repeat and IBR domain containing 1)
- C2CD5 (C2 calcium dependent domain containing 5)
- CA8 (carbonic anhydrase 8)
- RCAN3 (RCAN family member 3)
- SECISBP2L (SECIS binding protein 2 like)
- ROBO2 (roundabout guidance receptor 2)

Predicted targets, score 90 to 100 (99):
ITGB8, PRICKLE2, LOC487175, MPHOSPH9, TGIF1, NRBP1, GRK6, CLIP4, ZDHHC7, CCT6B, ACBD5, TSHZ3, PHTF2, BRWD3, DNAI1, RAPGEF2, PMEPA1, ATG14, SLC6A11, HHIP, CNOT4, SLC35F1, PRUNE2, USP8, ZNF518A,
MRTFB, PLPP1, C10H2orf42, DDHD2, PDE5A, KHDC4, LONRF3, CCNT2, SIN3B, LONRF1, TOR1B, DNAJB1, ELMOD2, ZNF404, YIPF6, SLC31A2, C34H3orf70, DDX3X, AFTPH, WASF3, PPP1R12A, CLOCK, TSC1, BAG5, TAOK1,
NAALADL2, PLAA, TXLNA, ZMYND11, KIF3A, ELOVL5, SLC9A6, CHIC1, GINS3, FMR1, WSCD1, PI15, PTPRD, MYCL, LRRC18, SMARCA2, IGFBP3, KPNA6, ESR1, SLC2A13, KLF10, ARRDC4, FBXO32, ADIPOR2, SHCBP1,
KLHL11, TMEM65, STK35, INO80, EXOC6B, PLXNA4, HIC1, SGK1, ATL2, DRC11, CAST, CNOT6, ATXN1, SPTY2D1, PDLIM4, LRIG3, ZBTB14, TGM3, SNX17, CACNA1C, ARHGAP12, RBFOX1, CCDC88A, RNF111

Transcript models since retired from RefSeq, score 80 or more (444):
XM_003431985, XM_003432525, XM_003433561, XM_003435479, XM_003639538, XM_003640029, XM_003640232, XM_005615452, XM_005615522, XM_005615683, XM_005615833, XM_005615904, XM_005615905, XM_005616477, XM_005616479, XM_005616962, XM_005616963, XM_005616979, XM_005616980, XM_005616993, XM_005616994, XM_005616998, XM_005616999, XM_005617139, XM_005617256,
XM_005617319, XM_005617386, XM_005617388, XM_005617389, XM_005617835, XM_005618281, XM_005619829, XM_005619879, XM_005620196, XM_005620447, XM_005620448, XM_005621010, XM_005621318, XM_005621557, XM_005621573, XM_005621856, XM_005621857, XM_005621858, XM_005621916, XM_005622079, XM_005622377, XM_005622378, XM_005622444, XM_005622630, XM_005622970,
XM_005623479, XM_005623718, XM_005623743, XM_005624835, XM_005625176, XM_005625561, XM_005625596, XM_005626005, XM_005626192, XM_005626285, XM_005626374, XM_005626376, XM_005626377, XM_005626519, XM_005626520, XM_005626521, XM_005626522, XM_005626523, XM_005626722, XM_005626723, XM_005626724, XM_005626725, XM_005626726, XM_005626727, XM_005626728,
XM_005627910, XM_005627911, XM_005627912, XM_005628505, XM_005628506, XM_005628562, XM_005628606, XM_005628852, XM_005628853, XM_005628884, XM_005628887, XM_005628956, XM_005628957, XM_005628959, XM_005628960, XM_005629040, XM_005629042, XM_005629338, XM_005629385, XM_005629387, XM_005629569, XM_005629570, XM_005629571, XM_005629572, XM_005629604,
XM_005630146, XM_005630415, XM_005630655, XM_005630656, XM_005630887, XM_005630888, XM_005630889, XM_005630890, XM_005630891, XM_005630892, XM_005630893, XM_005630995, XM_005630996, XM_005631175, XM_005631190, XM_005631761, XM_005631776, XM_005632037, XM_005632038, XM_005632039, XM_005632256, XM_005632260, XM_005632736, XM_005632952, XM_005633267,
XM_005633300, XM_005633368, XM_005633766, XM_005633847, XM_005634723, XM_005634725, XM_005634726, XM_005635182, XM_005635210, XM_005635211, XM_005637356, XM_005637371, XM_005638057, XM_005638236, XM_005638460, XM_005638462, XM_005638463, XM_005638464, XM_005638465, XM_005638474, XM_005638494, XM_005638758, XM_005638944, XM_005639043, XM_005639044,
XM_005639045, XM_005639046, XM_005639159, XM_005639910, XM_005639911, XM_005639934, XM_005639937, XM_005639938, XM_005640234, XM_005640238, XM_005640239, XM_005640281, XM_005640282, XM_005640284, XM_005640334, XM_005640336, XM_005640337, XM_005640370, XM_005640371, XM_005640572, XM_005640731, XM_005641191, XM_005641432, XM_005641620, XM_005641621,
XM_005641817, XM_005641994, XM_005642062, XM_014106389, XM_014106390, XM_014106394, XM_014106396, XM_014106401, XM_014106405, XM_014106606, XM_014106943, XM_014107132, XM_014107133, XM_014107134, XM_014107279, XM_014107280, XM_014107281, XM_014107282, XM_014107411, XM_014107721, XM_014107724, XM_014107725, XM_014107730, XM_014107731, XM_014107732,
XM_014107734, XM_014107738, XM_014107909, XM_014107910, XM_014107911, XM_014108032, XM_014108043, XM_014108292, XM_014108297, XM_014108298, XM_014108301, XM_014108325, XM_014108326, XM_014108327, XM_014108328, XM_014108329, XM_014108330, XM_014108331, XM_014108332, XM_014108333, XM_014108334, XM_014108335, XM_014108339, XM_014108340, XM_014108342,
XM_014108345, XM_014108419, XM_014108525, XM_014108899, XM_014109092, XM_014109175, XM_014109177, XM_014109213, XM_014109215, XM_014109217, XM_014109324, XM_014109378, XM_014109543, XM_014109555, XM_014109733, XM_014109734, XM_014109735, XM_014109736, XM_014109816, XM_014109885, XM_014109892, XM_014109895, XM_014109957, XM_014109958, XM_014110129,
XM_014110227, XM_014110563, XM_014110564, XM_014110566, XM_014110567, XM_014110776, XM_014110822, XM_014110850, XM_014110904, XM_014111020, XM_014111489, XM_014111561, XM_014111710, XM_014111758, XM_014112023, XM_014112372, XM_014112373, XM_014112374, XM_014112375, XM_014112376, XM_014112377, XM_014112917, XM_014112918, XM_014112919, XM_014113124,
XM_014113126, XM_014113128, XM_014113242, XM_014113449, XM_014113686, XM_014114137, XM_014114223, XM_014114359, XM_014114456, XM_014114543, XM_014114609, XM_014114610, XM_014114611, XM_014114634, XM_014114635, XM_014114638, XM_014114843, XM_014115029, XM_014115142, XM_014115536, XM_014115545, XM_014115679, XM_014116140, XM_014116166, XM_014116240,
XM_014116241, XM_014116869, XM_014116967, XM_014116968, XM_014116969, XM_014117464, XM_014117535, XM_014117559, XM_014117575, XM_014117591, XM_014117651, XM_014117752, XM_014117753, XM_014117754, XM_014117755, XM_014117756, XM_014117757, XM_014117927, XM_014118122, XM_014118595, XM_014118670, XM_014118809, XM_014118810, XM_014118812, XM_014118936,
XM_014118980, XM_014119017, XM_014119018, XM_014119019, XM_014119169, XM_014119332, XM_014119334, XM_014119335, XM_014119393, XM_014119394, XM_014119395, XM_014119396, XM_014119397, XM_014119400, XM_014119428, XM_014119429, XM_014119430, XM_014119431, XM_014119448, XM_014119450, XM_014119502, XM_014119521, XM_014119571, XM_014119950, XM_014120099,
XM_014120346, XM_014121103, XM_014121360, XM_014121361, XM_014121362, XM_014121364, XM_014121365, XM_014121366, XM_014121378, XM_014121535, XM_014121543, XM_014121606, XM_014121672, XM_014121673, XM_014121674, XM_014121675, XM_014121703, XM_014121707, XM_014121712, XM_014121715, XM_014121721, XM_014121784, XM_014121951, XM_014121952, XM_014121953,
XM_014121954, XM_014121955, XM_014121956, XM_014122014, XM_014122028, XM_014122293, XM_014122336, XM_014122337, XM_014122338, XM_014122339, XM_014122340, XM_014122341, XM_014122426, XM_014122545, XM_014122546, XM_014122547, XM_014122548, XM_014122549, XM_014122550, XM_014122551, XM_014122552, XM_014122553, XM_014122554, XM_014122592, XM_014122642,
XM_014122643, XM_014122653, XM_014122827, XM_531667, XM_533013, XM_534280, XM_534554, XM_535028, XM_535319, XM_535498, XM_535503, XM_535606, XM_536035, XM_536310, XM_536364, XM_537472, XM_537589, XM_537623, XM_538149, XM_538266, XM_538509, XM_539696, XM_544601, XM_545808, XM_547259,
XM_547497, XM_549004, XM_843434, XM_843591, XM_844427, XM_844506, XM_844793, XM_844926, XM_846157, XM_848686, XM_849396, XM_850255, XM_850902, XM_854614, XM_857973, XM_859342, XM_859395, XM_861842, XM_863433
